microRNA set: SENP3
Species: Homo sapiens
Database: miEAA, NPInter mature

microRNAs (29):
hsa-miR-129-2-3p, hsa-miR-129-5p, hsa-miR-134-5p, hsa-miR-194-3p, hsa-miR-2116-3p, hsa-miR-31-3p, hsa-miR-31-5p, hsa-miR-3120-3p, hsa-miR-3121-3p, hsa-miR-3125, hsa-miR-3143, hsa-miR-3148, hsa-miR-3173-3p, hsa-miR-3174, hsa-miR-3202, hsa-miR-324-3p, hsa-miR-4261, hsa-miR-4287, hsa-miR-4314, hsa-miR-488-3p, hsa-miR-494-3p, hsa-miR-497-3p, hsa-miR-539-5p, hsa-miR-543, hsa-miR-548d-3p,
hsa-miR-548x-3p, hsa-miR-573, hsa-miR-655-3p, hsa-miR-876-3p
